autophosphorylation
Homo sapiens, Harmonizome dataset Phosphosite Textmining Biological Term Annotations

Set type: biological term
Association: protein-biological term associations by occurrence of biological term in abstracts of publications describing phosphosite on protein
Measurement: association by text-mining

Genes (311):
ABL1, ABL2, ACACA, ADRB2, AGER, AKT1, ALDOA, ALDOB, APOE, ATF2, ATM, ATP7B, ATR, AURKA, AURKB, AVEN, BAD, BAG6, BCAR1, BCKDHA, BCKDK, BCR, BID, BLVRA, BMX,
BRAF, BTK, CAD, CALD1, CAMK2A, CAMK2B, CAMK2D, CAMK2G, CAMK4, CAMKK1, CAMKK2, CAV1, CBL, CCNE1, CD5, CDC25B, CDC25C, CDK1, CDK11B, CDK2, CDK9, CFL1, CHEK1, CHEK2, CILK1,
CLSPN, CNR2, CREB1, CSF1R, CSK, CSNK1E, CSNK2B, CTNNB1, CTTN, DAPK1, DAPK2, DAPK3, DAXX, DCLK1, DCLRE1C, DDR2, DRD3, DYRK1A, EEF2, EEF2K, EGFR, EIF2AK1, EIF2AK2, EIF2AK3, EIF2S1,
EIF4EBP1, ENPP1, ENPP3, EPHA3, EPHA4, EPHA8, EPHB1, EPHB2, ERBB2, ETV6, EZR, FABP4, FER, FES, FGFR1, FGFR2, FGFR3, FGFR4, FGR, FLT1, FLT3, FLT4, FOXO1, FRK, FYN,
GNB1, GRIA1, GRIN1, GRIN2B, GRK1, GRK5, GSK3A, GSK3B, GTF2F1, GUCY2EP, H2AX, H3-3A, H3C1, HCK, HCLS1, HIPK2, HSPA5, IGF1R, IGFBP1, ILK, INCENP, INSR, IQGAP1, IRAK1, IRAK4,
IRF3, IRS1, ITGB1, ITK, JAK1, JAK2, JAK3, JUN, KDR, KIDINS220, KIT, LCK, LMNA, LRRC7, LRRK2, MAP2K1, MAP2K2, MAP2K3, MAP2K4, MAP2K5, MAP3K1, MAP3K11, MAP3K20, MAP3K3, MAP3K4,
MAP3K5, MAP3K7, MAP3K8, MAP3K9, MAP4K1, MAPK1, MAPK10, MAPK14, MAPK15, MAPK3, MAPK4, MAPK6, MAPK7, MAPK8, MAPK8IP1, MAPKAPK2, MARCKS, MARK3, MCM2, MELK, MERTK, MET, MINK1, MOK, MSN,
MST1R, MTOR, MYBPC3, MYL12B, MYLK2, NBN, NEK2, NEK6, NEK9, NFAT5, NFKBIA, NME1, NOS1, NOS3, NTRK1, NTRK2, NTRK3, PAK1, PAK2, PAK3, PAK4, PASK, PDGFRA, PDGFRB, PDPK1,
PIK3CB, PIK3CD, PIK3CG, PIK3R1, PIKFYVE, PINK1, PKN1, PKN2, PLCG1, PLCG2, PLK4, PLN, POLR2A, PPP1CA, PPP1CC, PPP1R1B, PRKAA1, PRKAA2, PRKAB1, PRKAB2, PRKACA, PRKAR2A, PRKCA, PRKCB, PRKCD,
PRKCE, PRKCH, PRKCQ, PRKCZ, PRKD1, PRKD2, PRKDC, PRKG1, PRKG2, PSIP1, PSMC5, PTK2, PTK2B, PTK6, PTPN1, PTPRA, PTPRE, PXN, RAC1, RAD17, RAF1, RDX, RELA, RET, RIPK2,
ROCK2, RPA2, RPS6, RPS6KA1, RPS6KA3, RPS6KB1, RPTOR, RYR2, SF3B1, SH3BP2, SHC1, SIAH2, SIK1, SIK2, SMAD2, SMC1A, SRC, SRF, SRPK1, STAT1, STAT3, STAT4, STAT5A, STAT5B, STK11,
STK17B, STK24, STK3, STK38, STK38L, STK39, STK4, SYK, SYN1, TAB1, TBK1, TEK, TESK1, TGFBR2, TH, TIE1, TNK2, TNNI3, TOPBP1, TP53, TRIM28, TRPM6, TRPM7, TSSK4, TTK,
TXK, ULK1, ULK3, VASP, VAV2, VIM, WAS, WNK1, XRCC6, YES1, ZAP70
